Gene set: trophosome tissue
Species: Homo sapiens
Database: Harmonizome dataset TISSUES Text-mining Tissue Protein Expression Evidence Scores
Description: Various chemolithotrophs have been found to live in symbiotic association with animals of the thermal vents. For example the 2-m-long tube worms lack a mouth, gut or anus but contain a modified gastrointestinal tract consisting of spongy tissue called the trophosome. Making up about 50% of the weight of the worm, trophosome tissue is loaded with sulfur granules and large numbers of symbiotic prokaryotic cells (average of 4 X 109 cells per g of trophosome tissue). Trophosome tissue also shows activity of the enzyme RubisCO and other enzymes of the Calvin cycle, the pathway by which most autotrophic organisms fix CO2 into cellular material. (BRENDA Tissue and Enzyme Source Ontology, BTO_0001396)
Set type: tissue
Association: protein-tissue associations from automated text-mining of biomedical literature
Measurement: association by text-mining

Genes (4):
- PAPSS2 (3'-phosphoadenosine 5'-phosphosulfate synthase 2)
- MVP (major vault protein)
- PAPSS1 (3'-phosphoadenosine 5'-phosphosulfate synthase 1)
- FECH (ferrochelatase)
